# NME1

Organism: Homo sapiens
Source: Harmonizome dataset KEA Substrates of Kinases
Set type: kinase
Association: substrate-kinase associations from low-throughput or high-throughput phosphoproteomics data
Measurement: association by data aggregation

NME/NM23 nucleoside diphosphate kinase 1. This gene (NME1) was identified because of its reduced mRNA transcript levels in highly metastatic cells. Nucleoside diphosphate kinase (NDK) exists as a hexamer composed of 'A' (encoded by this gene) and 'B' (encoded by NME2) isoforms. Mutations in this gene have been identified in aggressive neuroblastomas. Two transcript variants encoding different isoforms have been found for this gene. Co-transcription of this gene and the neighboring downstream gene (NME2) generates naturally-occurring transcripts (NME1-NME2), which encodes a fusion protein comprised of sequence sharing identity with each individual gene product. [provided by RefSeq, Jul 2008] (NCBI Entrez Gene Database, 4830)

Genes (3):
- CNKSR1 (connector enhancer of kinase suppressor of Ras 1)
- KSR1 (kinase suppressor of ras 1)
- NME1 (NME/NM23 nucleoside diphosphate kinase 1)

Link: http://www.ncbi.nlm.nih.gov/gene/4830
